# Familial primary hypomagnesemia with normocalciuria and normocalcemia ORPHA:34527

Organism: Homo sapiens
Source: Enrichr library Orphanet Augmented 2021
Set type: genes associated with a disease
Resource: http://www.orphadata.org/

Genes (102):
PCYT1B, TLCD4, MED12L, FGD4, STK33, MGAT4C, CAPS2, CDH8, MBD5, PARD6B, TNRC6B, GABRB3, PLEKHA5, ASTN2, PLCH1, NOPCHAP1, PPP1R9A, KPNA5, TSC22D1, SPATA17, REPS2, CC2D2A, GPR137C, EGF, RPS6KA6,
SHISA9, SOX6, SBF2, OPHN1, FSIP2, RYR2, CCDC175, GPM6A, KIAA1328, CDKL5, ATXN2, ZDHHC15, TTLL7, SPECC1, DNAL1, MAGI2, CCDC30, ARMC3, FAM228B, ADCY2, ZC3H6, CALB1, SEC14L5, ADGRV1, MIPOL1,
PTPRS, CCDC169, TEX9, PLEKHA3, PCDHA4, CDH7, INTU, TRPM3, PRRG3, FGF13, TBC1D8B, FTO, EFHC1, THRB, BMPR1B, MCF2L2, RILPL1, KIF1B, ARHGAP28, SNX27, WDFY3, UBN2, KCNJ3, CADM2, SPTB,
BTBD9, ANK3, KIF13A, SLITRK5, STON2, LRRTM4, BAZ2B, NEDD4L, LPAR4, NLK, SOX11, MFAP3L, PDE5A, PLA2G12A, SH3BGRL2, RSF1, ORC4, CNNM2, ZNF483, PRDM5, PBX1, KAT7, GNAZ, SORT1, DNM3,
ANKS1B, TTC7B
